binding of sperm to zona pellucida
Homo sapiens, Harmonizome dataset GO Biological Process Annotations 2025

The process in which the sperm binds to the zona pellucida glycoprotein layer of the egg. The process begins with the attachment of the sperm plasma membrane to the zona pellucida and includes attachment of the acrosome inner membrane to the zona pellucida after the acrosomal reaction takes place. (Gene Ontology, GO_0007339)

Link: http://amigo.geneontology.org/amigo/term/GO:0007339
Set type: biological process
Association: gene-biological process associations from curated gene annotations
Measurement: association by literature curation

Genes (21):
- VDAC2 (voltage dependent anion channel 2)
- PCSK4 (proprotein convertase subtilisin/kexin type 4)
- ZPBP2 (zona pellucida binding protein 2)
- SPACA4 (sperm acrosome associated 4)
- FETUB (fetuin B)
- TEX101 (testis expressed 101)
- ZP2 (zona pellucida glycoprotein 2)
- PRSS37 (serine protease 37)
- ADAM2 (ADAM metallopeptidase domain 2)
- ADAM32 (ADAM metallopeptidase domain 32)
- SPAM1 (sperm adhesion molecule 1)
- ZPBP (zona pellucida binding protein)
- ZAN (zonadhesin)
- UBAP2L (ubiquitin associated protein 2 like)
- ZP3 (zona pellucida glycoprotein 3)
- PRSS55 (serine protease 55)
- ZP4 (zona pellucida glycoprotein 4)
- ADAM18 (ADAM metallopeptidase domain 18)
- LOC112694756 (uncharaterized LOC112694756)
- CRISP1 (cysteine rich secretory protein 1)
- LY6K (lymphocyte antigen 6 family member K)
